Organism: Homo sapiens
Source: Gene Ontology annotations
Aspect: molecular function
Evidence codes: IEA electronic annotation; TAS traceable author statement

Genes annotated directly (2):
- BRS3: enables, TAS PMID:8383682; IEA
- NMBR: enables, TAS PMID:7838118; IEA

GO term: bombesin receptor activity
Combining with bombesin to initiate a change in cell activity.
Identifier: GO:0004946
Parent terms: is a neuropeptide receptor activity
